Organism: Homo sapiens
Source: miEAA, miRTarBase mature

microRNAs (28):
- hsa-let-7g-5p
- hsa-miR-6073
- hsa-miR-6857-3p
- hsa-miR-1287-3p
- hsa-let-7b-5p
- hsa-miR-4513
- hsa-miR-3118
- hsa-let-7a-5p
- hsa-miR-4266
- hsa-miR-6855-3p
- hsa-let-7e-5p
- hsa-miR-3614-3p
- hsa-miR-134-5p
- hsa-let-7c-5p
- hsa-miR-98-5p
- hsa-miR-888-3p
- hsa-miR-3136-5p
- hsa-miR-4695-5p
- hsa-miR-196b-5p
- hsa-let-7i-5p
- hsa-miR-651-5p
- hsa-miR-4458
- hsa-miR-4500
- hsa-miR-4779
- hsa-miR-4439
- hsa-let-7f-5p
- hsa-miR-196a-5p
- hsa-let-7d-5p

microRNA set: FMO4
